Signature: colorectal carcinoma
Species: Homo sapiens
Database: PTMsigDB
Category: disease-associated sites curated by PhosphoSitePlus

Proteins with sites that go up (15):
- CASP8 (caspase 8): Y380 up; PMID 16619028
- ELAVL1 (ELAV like RNA binding protein 1): S318 up; PMID 21310943
- ELK1 (ETS transcription factor ELK1): T417 up; PMID 23114923
- FOXC1 (forkhead box C1): S241 up; S272 up; PMID 31650548
- GSR (glutathione-disulfide reductase): T507 up; PMID 31530934
- HSP90AA1 (heat shock protein 90 alpha family class A member 1): S595 up; PMID 24962213
- LEPR (leptin receptor): Y1141 up; PMID 21166956
- LRP6 (LDL receptor related protein 6): T1572 up; S1490 up; PMID 25500543
- MELK (maternal embryonic leucine zipper kinase): S171 up; T167 up; PMID 29783958
- P68431: S10 up
- PRPS1 (phosphoribosyl pyrophosphate synthetase 1): S103 up; PMID 31253668
- STAT3 (signal transducer and activator of transcription 3): Y705 up; PMID 21166956
- STRAP (serine/threonine kinase receptor associated protein): T175 up; S179 up; PMID 29783958
- TOP1 (DNA topoisomerase I): S506 up; PMID 26248194
- YBX1 (Y-box binding protein 1): R205-m2 up

Proteins with sites that go down (2):
- PRKAA1 (protein kinase AMP-activated catalytic subunit alpha 1): T183 down; PMID 25679763
- P62805: K16-ac down

Proteins with sites that go both ways (1):
- SRC (SRC proto-oncogene, non-receptor tyrosine kinase): Y419 up; Y530 down; PMID 17148760, 17974954
